# Conventional dendritic cell 2(cDC2), Intestine

Organism: Homo sapiens
Source: CellMarker 2.0
Tissue: Intestine
Condition: normal

Marker genes (2):
- CD1C (CD1c molecule): experiment (PMID 34566985)
- FCR1α: experiment (PMID 34566985)

Papers: Optimal Isolation Protocols for Examining and Interrogating Mononuclear Phagocytes From Human Intestinal Tissue. Frontiers in immunology 2021 (PMID 34566985)
